Organism: Bos taurus
Source: Gene Ontology annotations
Aspect: molecular function
Evidence codes: IBA biological aspect of ancestor; IEA electronic annotation

Genes annotated directly (3):
- OSMR: contributes to, IEA
- LIFR: contributes to, IBA; IEA
- IL6ST (interleukin 6 cytokine family signal transducer): contributes to, IEA | enables, IEA

GO term: oncostatin-M receptor activity
Combining with oncostatin-M and transmitting the signal from one side of the membrane to the other to initiate a change in cell activity.
Identifier: GO:0004924
Parent terms: is a cytokine receptor activity
